Organism: Homo sapiens
Source: Harmonizome dataset GO Biological Process Annotations 2025
Set type: biological process
Association: gene-biological process associations from curated gene annotations
Measurement: association by literature curation

Genes (8):
DPYSL2, DPYSL3, DPYSL4, ALDH6A1, CRMP1, DPYD, DPYS, DPYSL5

Gene list: pyrimidine nucleobase catabolic process
The chemical reactions and pathways resulting in the breakdown of pyrimidine nucleobases, 1,3-diazine, organic nitrogenous bases. (Gene Ontology, GO_0006208)
Link: http://amigo.geneontology.org/amigo/term/GO:0006208
